ENCLOMIPHENE CITRATE
Homo sapiens, DGIdb

Targets (8):
- AR (androgen receptor): DTC
- ATXN2 (ataxin 2): DTC
- EHMT2 (euchromatic histone lysine methyltransferase 2): DTC
- GMNN (geminin DNA replication inhibitor): DTC
- IDH1 (isocitrate dehydrogenase (NADP(+)) 1): DTC
- KDM4A (lysine demethylase 4A): DTC
- NLRP3 (NLR family pyrin domain containing 3): DTC
- NPSR1 (neuropeptide S receptor 1): DTC
